Organism: Xenopus tropicalis
Source: Alliance of Genome Resources disease annotations
Evidence codes: IEA electronic annotation

Associated genes (1):
- slc38a8 (solute carrier family 38 member 8): implicated via orthology, IEA based on SLC38A8 (Hsa), Slc38a8 (Mmu)

Disease: foveal hypoplasia 2
A retinal disease characterized by foveal hypoplasia with decreased visual acuity and nystagmus that has material basis in homozygous or compound heterozygous mutation in the SLC38A8 gene on chromosome 16q23.3. Optic nerve decussation defects and anterior segment dysgenesis are also frequently seen.
Identifier: DOID:0070531
Synonyms: FHONDA; FOVEAL HYPOPLASIA 2 AND OPTIC NERVE MISROUTING WITH OR WITHOUT ANTERIOR SEGMENT DYSGENESIS; FOVEAL HYPOPLASIA 2 WITH OR WITHOUT OPTIC NERVE MISROUTING AND/OR ANTERIOR SEGMENT DYSGENESIS; Foveal Hypoplasia and Anterior Segment Dysgenesis; FOVEAL HYPOPLASIA AND OPTIC NERVE MISROUTING WITH OR WITHOUT ANTERIOR SEGMENT DYSGENESIS; FOVEAL HYPOPLASIA - OPTIC NERVE DECUSSATION DEFECT - ANTERIOR SEGMENT DYSGENESIS SYNDROME
Parent terms: is a autosomal recessive disease; is a retinal disease; is a Foveal Hypoplasia; is a Eye Abnormalities
